Organism: Rattus norvegicus
Source: Gene Ontology annotations
Aspect: biological process
Evidence codes: IBA biological aspect of ancestor; IEA electronic annotation; IMP mutant phenotype; ISO sequence orthology; ISS sequence or structural similarity

Genes annotated directly (6):
- Atg10 (autophagy related 10): involved in, ISO
- Ddit3 (DNA-damage inducible transcript 3): acts upstream of or within, ISO | involved in, IMP PMID:11158311; IBA; IEA
- Eif2ak3 (eukaryotic translation initiation factor 2 alpha kinase 3): involved in, ISS; IEA; ISO
- Selenos (selenoprotein S): involved in, ISO
- Tmco1 (transmembrane and coiled-coil domains 1): involved in, ISS; IEA; ISO
- Wfs1 (wolframin ER transmembrane glycoprotein): involved in, IEA; ISO

Genes annotated directly: acts upstream of or within, ISO (6):
- Hspa5 (heat shock protein family A (Hsp70) member 5)
- Ins2 (insulin 2)
- Gsk3b (glycogen synthase kinase 3 beta)
- Tp53 (tumor protein p53)
- Ppp1r15b (protein phosphatase 1, regulatory subunit 15B)
- Ccdc47 (coiled-coil domain containing 47)

Further genes annotated to more specific terms (2):
- Bid (BH3 interacting domain death agonist)
- Bcl2l11 (Bcl2-like 11)

GO term: ER overload response
The series of molecular signals initiated by the accumulation of normal or misfolded proteins in the endoplasmic reticulum and leading to activation of transcription by NF-kappaB.
Identifier: GO:0006983
Synonyms: endoplasmic reticulum overload response; EOR; ER-overload response
Parent terms: is a ER-nucleus signaling pathway; is a response to endoplasmic reticulum stress; is a cellular response to biotic stimulus
Child terms with annotated genes: positive regulation of autophagy in response to ER overload (3)
